# bicellular tight junction

Organism: Homo sapiens
Source: Gene Ontology annotations
Aspect: cellular component
Evidence codes: IBA biological aspect of ancestor; IDA direct assay; IEA electronic annotation; IMP mutant phenotype; ISS sequence or structural similarity; NAS non-traceable author statement; TAS traceable author statement

An occluding cell-cell junction that is composed of a branching network of sealing strands that completely encircles the apical end of each cell in an epithelial sheet; the outer leaflets of the two interacting plasma membranes are seen to be tightly apposed where sealing strands are present. Each sealing strand is composed of a long row of transmembrane adhesion proteins embedded in each of the two interacting plasma membranes.

Genes annotated directly (54):
- AMOT (angiomotin): is active in, IBA | located in, IDA PMID:16043488; IEA
- AMOTL1 (angiomotin like 1): is active in, IBA | located in, IDA PMID:16019084; IEA
- ANK3 (ankyrin 3): colocalizes with, IDA (part of bronchial epithelial cell) PMID:14757759
- AOC1 (amine oxidase copper containing 1): located in, ISS
- APC (APC regulator of Wnt signaling pathway): located in, IDA PMID:18502210
- ASH1L (ASH1 like histone lysine methyltransferase): located in, TAS PMID:10860993; IEA
- CGN (cingulin): is active in, IBA | located in, NAS PMID:12529927; IDA PMID:22006950; IEA
- CLDN1 (claudin 1): is active in, IBA | located in, IDA PMID:20375010; IDA PMID:23407391; IDA PMID:25849148; TAS PMID:9931503; 2 more
- CLDN10 (claudin 10): is active in, IBA | located in, TAS PMID:10508613; IEA; ISS
- CLDN12 (claudin 12): located in, ISS (part of bile canaliculus; part of liver); IEA
- CLDN16 (claudin 16): is active in, IBA | located in, TAS PMID:10390358; IEA; ISS
- CLDN17 (claudin 17): is active in, IBA | located in, IEA; ISS (part of bile canaliculus; part of liver)
- CLDN19 (claudin 19): is active in, IBA | located in, IDA PMID:16427635; IEA; ISS
- CLDN3 (claudin 3): is active in, IBA | located in, IDA PMID:25849148; IEA; ISS
- CLDN4 (claudin 4): is active in, IBA | located in, IDA PMID:23407391; IEA; ISS (part of bile canaliculus; part of liver)
- CLDN5 (claudin 5): is active in, IBA | located in, IDA (part of microvascular endothelial cell) PMID:25816133; IDA PMID:9892664; IEA; ISS (part of bile canaliculus; part of liver)
- CLDN6 (claudin 6): is active in, IBA | located in, IEA; ISS (part of bile canaliculus; part of liver)
- CLDN8 (claudin 8): is active in, IBA | located in, IEA; ISS (part of bile canaliculus; part of liver)
- CLDN9 (claudin 9): is active in, IBA | located in, IEA; ISS (part of bile canaliculus; part of liver)
- CLMP (CXADR like cell adhesion molecule): located in, IDA PMID:22155368; IEA
- CXADR (CXADR cell adhesion molecule): is active in, IBA | located in, IDA (part of epithelial cell of tracheobronchial tree) PMID:11734628; IDA PMID:15800062; IEA | part of, IDA PMID:22003382
- DLG1 (discs large MAGUK scaffold protein 1): located in, IDA PMID:17332497
- ECT2 (epithelial cell transforming 2): located in, IDA PMID:15254234; IEA
- EPCAM (epithelial cell adhesion molecule): is active in, IBA | located in, IDA PMID:16054130; IEA
- EPPK1 (epiplakin 1): located in, IDA PMID:23398049; IEA
- F11R (F11 receptor): is active in, IBA | located in, IDA (part of intestinal epithelial cell) PMID:23885123; IEA
- FRMPD2 (FERM and PDZ domain containing 2): is active in, IBA | located in, IDA PMID:19706687; IEA
- JAM3 (junctional adhesion molecule 3): colocalizes with, IDA PMID:28196865 | located in, IEA
- JAML (junction adhesion molecule like): located in, IDA PMID:15800062
- MAGI2 (membrane associated guanylate kinase, WW and PDZ domain containing 2): located in, IDA PMID:10760291
- MARVELD2 (MARVEL domain containing 2): is active in, IBA | located in, IDA PMID:20164257; IDA (part of epithelial cell of pancreas) PMID:23073616; IEA
- MARVELD3 (MARVEL domain containing 3): located in, IDA (part of corneal epithelial cell; part of intestinal epithelial cell) PMID:20028514; IDA PMID:20164257; IEA
- MPP7 (MAGUK p55 scaffold protein 7): located in, IDA PMID:17332497; IEA
- OCLN (occludin): is active in, IBA | located in, IDA (part of corneal epithelial cell; part of intestinal epithelial cell) PMID:20028514; IDA PMID:20164257; IEA
- PARD3 (par-3 family cell polarity regulator): located in, TAS PMID:10934474; IDA PMID:14676191; IDA PMID:22006950; ISS; 1 more
- PARD6B (par-6 family cell polarity regulator beta): located in, IDA PMID:12545177; IEA
- PATJ (PATJ crumbs cell polarity complex component): is active in, IBA | located in, IDA PMID:22006950; IEA
- POF1B (POF1B actin binding protein): is active in, IBA | located in, IDA (part of jejunum) PMID:21940798; IEA
- POPDC1 (popeye domain cAMP effector 1): is active in, IBA | located in, IDA PMID:16188940; IEA
- RAB13 (RAB13, member RAS oncogene family): located in, IDA PMID:12058051; IDA PMID:8294494; IEA
- RAP2B (RAP2B, member of RAS oncogene family): located in, IDA (part of intestinal epithelial cell) PMID:23885123
- RAP2C (RAP2C, member of RAS oncogene family): located in, IDA (part of intestinal epithelial cell) PMID:23885123
- RAPGEF2 (Rap guanine nucleotide exchange factor 2): located in, IDA (part of intestinal epithelial cell) PMID:23885123
- RIGI (RNA sensor RIG-I): located in, IDA PMID:19122199; IEA
- SH3BP1 (SH3 domain binding protein 1): located in, IDA PMID:22891260; IEA
- STRN (striatin): located in, IDA PMID:18502210
- TGFBR1 (transforming growth factor beta receptor 1): located in, IDA PMID:15761148; IEA
- TJP1 (tight junction protein 1): is active in, IBA | located in, IDA (part of epithelial cell of tracheobronchial tree) PMID:11734628; IDA (part of bronchial epithelial cell) PMID:14757759; IDA PMID:18823282; IDA PMID:22006950; 2 more
- TJP2 (tight junction protein 2): is active in, IBA | located in, IDA PMID:22006950; IDA (part of intestinal epithelial cell) PMID:23885123; IEA
- TJP3 (tight junction protein 3): is active in, IBA | located in, IDA PMID:18823282; IEA
- USP53 (ubiquitin specific peptidase 53): located in, IMP PMID:32124521; IEA
- VAPA (VAMP associated protein A): colocalizes with, IDA PMID:10523508 | located in, IEA
- WNK4 (WNK lysine deficient protein kinase 4): is active in, ISS (part of kidney distal convoluted tubule epithelial cell) PMID:11498583 | located in, ISS; IEA
- YBX3 (Y-box binding protein 3): located in, ISS PMID:22711822

Genes annotated directly: located in, IEA (48):
PARD3B, SAPCD2, CYTH2, NPHP4, CRB3, CLDND1, WWTR1, PRKCZ, LIN7B, RPGRIP1L, CTNNB1, ARHGEF2, LIN7C, LSR, TMEM114, MAGI1, CCDC85C, LIN7A, YAP1, VASP, TRAF4, JAM2, ADCYAP1R1, DSG3, NPHP1,
PARD6G, CDK4, CCND1, ESAM, MAGI3, FZD5, ARHGAP17, PRKCI, PMP22, LUZP1, SYMPK, EPB41L4B, SYNPO, TJAP1, ILDR2, PDCD6IP, PALS1, C1QTNF5, MAPK15, NHS, MXRA8, ILDR1, PLXDC1

Genes annotated directly: is active in, IBA | located in, IEA (10):
- AMOTL2 (angiomotin like 2)
- CDH5 (cadherin 5)
- CGNL1 (cingulin like 1)
- CLDN24 (claudin 24)
- CLDN25 (claudin 25)
- CLDN34 (claudin 34)
- FRMD4A (FERM domain containing 4A)
- FRMD4B (FERM domain containing 4B)
- IGSF5 (immunoglobulin superfamily member 5)
- MPDZ (multiple PDZ domain crumbs cell polarity complex component)

Genes annotated directly: located in, ISS; IEA (9):
CYTH1 CYTH3 MICALL2 MTDH PARD6A SHROOM2 TBCD UBN1 WNK3

Genes annotated directly: is active in, IBA | located in, IEA; ISS (9):
CLDN15, CLDN7, CLDN18, CLDN22, CLDN23, CLDN14, CLDN20, CLDN11, CLDN2

Genes annotated directly: is active in, IBA (4):
- OCEL1 (occludin/ELL domain containing 1)
- POPDC2 (popeye domain cAMP effector 2)
- POPDC3 (popeye domain cAMP effector 3)
- TACSTD2 (tumor associated calcium signal transducer 2)

Identifier: GO:0005923
Synonyms: zonula occludens
Parent terms: is a tight junction; part of apical junction complex
